# template-free RNA nucleotidyltransferase activity

Organism: Rattus norvegicus
Source: Gene Ontology annotations
Aspect: molecular function
Evidence codes: IEA electronic annotation; ISO sequence orthology

Catalysis of the reaction: nucleoside triphosphate + RNA(n) = diphosphate + RNA(n+1); the addition of a terminal nucleotide to an RNA molecule in the absence of a nucleic acid template.

Genes annotated directly (1):
- Tert (telomerase reverse transcriptase): enables, IEA; ISO

Identifier: GO:0098680
Parent terms: is a nucleotidyltransferase activity; is a catalytic activity, acting on RNA
